Organism: Homo sapiens
Source: Enrichr library Rummagene kinases
Set type: gene sets mined from supplementary tables of open-access papers
Resource: https://rummagene.com/

Genes (20):
ATP6V1C1, ATP6V1E2, ATP6V1G3, ATP6V0E2, ATP6V0A1, ATP6V1C2, ATP6V1D, ATP6V1H, ATP6V1E1, ATP6V1G1, ATP6V0B, ATP6V0D1, ATP6V0D2, ATP6V0E1, ATP6V0A2, ATP6V1B2, ATP6V1F, ATP6V1A, ATP6V0A4, ATP6V1G2

Gene list: PMC6276090-thnov08p5379.nxml--FNK P Value PLK3
Study: PMC6276090
